Set: Papillary Thyroid Microcarcinoma
Species: Homo sapiens
Database: Enrichr library DisGeNET
Set type: genes associated with a disease
Resource: https://www.disgenet.org

Genes (11):
F9, CCND1, CCDC6, FOXP3, BRAF, TAS2R38, SLC5A5, RET, TPO, S100A4, PTCH1
